Disease: developmental delay, dysmorphic facies, and brain anomalies
Species: Drosophila melanogaster
Database: Alliance of Genome Resources disease annotations
Description: An autosomal dominant intellectual developmental disorder characterized by global developmental delay with impaired intellectual development, speech delay, nonspecific dysmorphic facial features, hypotonia, and impaired overall growth with small head circumference that has material basis in heterozygous mutation in the U2AF2 gene on chromosome 19q13.
Identifier: DOID:0060933
Synonyms: DEVDFB; U2AF2-RELATED DISORDERS
Parent terms: is a autosomal dominant intellectual developmental disorder; is a Facies; is a Nervous System Malformations
Evidence codes: IEA electronic annotation

Associated genes (2):
- LS2 (Large Subunit 2): implicated via orthology, IEA based on U2AF2 (Hsa)
- U2af50 (U2 small nuclear riboprotein auxiliary factor 50): implicated, CEC (P{GD13809}unspecified) PMID:37962958; CEC (P{TRiP.HMC03810}unspecified) PMID:37962958; CEC (P{TRiP.JF02693}unspecified) PMID:37962958 | implicated via orthology, IEA based on U2AF2 (Hsa)
